Organism: Homo sapiens
Source: Enrichr library PFOCR Pathways 2023
Set type: genes read from a pathway figure of a published paper
Resource: https://pfocr.wikipathways.org/

Genes (11):
- CD36 (CD36 molecule (CD36 blood group))
- CEBPA (CCAAT enhancer binding protein alpha)
- CEBPB (CCAAT enhancer binding protein beta)
- DHCR24 (24-dehydrocholesterol reductase)
- FABP3 (fatty acid binding protein 3)
- FABP4 (fatty acid binding protein 4)
- GATA2 (GATA binding protein 2)
- KLF2 (KLF transcription factor 2)
- LPL (lipoprotein lipase)
- NSDHL (NAD(P) dependent 3-beta-hydroxysteroid dehydrogenase NSDHL)
- TG (thyroglobulin)

Gene list: PMC8002044 F2
Study: PMC8002044
